microRNA family: miR-24-3p
Species: Homo sapiens
Database: TargetScan Human 7.2
Method: predicted from conserved seed matches in 3' UTRs; 8mer sites are usually the strongest, then 7mer-m8 and 7mer-A1

Predicted targets whose best site is 7mer-a1 (148):
ABRAXAS2, ADD3, AGO1, AGO4, AGPAT3, AKAP5, AL590483.1, ANK3, ARFGEF1, ARHGAP19, ARHGAP19-SLIT1, ARHGAP44, ARID2, ATF7IP, ATL2, ATP2A2, AXL, BET1L, BTAF1, BZW1, CAMK2D, CBX5, CCDC160, CD28, CELF2,
CENPP, CHST11, CLCN3, CLCN5, COMMD10, CRY2, CSNK1G1, CXADR, DCUN1D1, DCUN1D5, DDI2, DLL1, DNAH10OS, DTNA, EBF3, EIF5, EML4, EML6, ERC2, EVX1, EYA4, FAM107B, FAM78A, FRK, FYB2,
GAD1, GALNT10, GIT1, GK5, GRAMD1B, GUCD1, IGF2BP1, IGF2BP2-AS1, IL1R1, IPMK, KAT6A, KAT6B, KIAA0087, KIF2A, KLHL24, KPNA4, LBR, LHFPL2, LMTK2, LPAR3, LRCH3, LRIG2, LYRM1, MATN3, MBD5,
MED13, MEF2A, MEX3A, MIA3, MRTFB, MYLK, NCOA1, NET1, NFAT5, NFATC2IP, NFIB, NFIX, NLK, NPAT, NUDT21, PCDH17, PDE3A, PDP2, PGM3, PHLPP2, PKDCC, PLAG1, PLEKHA6, PLEKHA8, PLEKHH2,
PMEPA1, POLR3H, PPM1D, PRDM1, PURB, RAB3D, RALA, RBM27, REEP1, REPS2, RER1, RGS9BP, ROR1, RPS6KB1, RSBN1L, SCEL, SCN3A, SEMA5A, SEMA6A, SEMA6C, SKIDA1, SLC41A1, SLC7A6, SNX27, SOCS4,
SOCS6, SPTLC2, SRL, STRN, SYS1, SZRD1, TCERG1, TCF7, TENT5A, TENT5C, TGIF2, TLL1, TNKS, TRIM71, TSHZ2, WAPL, WDR55, WNT2B, XKR4, ZCCHC14, ZMYM3, ZNF24, ZNF740

Predicted targets whose best site is 7mer-m8 (287):
TECPR2, ADD2, MYO1E, RGP1, SCARB1, KLHL15, PPL, PDLIM2, RIT1, QTMAN, ACAN, NR5A1, ZXDB, MANBAL, DCAF11, FCGRT, FOXN1, TSC22D2, KNSTRN, CXXC1, FREM2, CSRNP1, ACVR1B, NOL4L, ZBTB44,
PAQR3, FGFR3, KLF6, TRPC4AP, CAMK2B, KCMF1, NEUROD2, PIGV, OSBP, CCL4, CHI3L1, INSIG1, CCDC74A, TIAF1, PTGFRN, LUC7L, UBE2K, PLA2G2C, PLK3, POLR3D, CDKN1C, LINC02912, PEX19, RAB8A, ANGEL1,
NEK4, PINX1, ERBB3, CASTOR2, XPO4, ARSB, RNF11, FURIN, LAMB3, SEMA7A, TAF7L, G6PD, RNF40, PLEKHM3, SPIN1, NEDD4L, MTMR3, NID1, TGM2, AAK1, FANCC, CNTFR, PLOD2, PRKRIP1, WDFY2,
VGLL3, SFXN5, BMF, TNFSF9, SESN1, LARP1, NAPRT, FBXL19, CSK, SMAGP, SP6, MAFG, FCRLB, ADCYAP1R1, MEIS2, ACBD4, KLHL18, NWD2, GABBR2, PTPN9, BLOC1S3, NAGA, STK10, ATXN7L3B, HIF1AN,
TRMT10B, SERTAD1, MKX, DEDD, PRSS8, STRADB, RAB5C, DENND4B, DDN, RNF8, RASA1, NR6A1, ATP2B1, STX5, YBX2, IRF1, FDXR, NEUROD1, VTI1A, KPNA3, PROX1, KLC2, EPHA8, ABI2, TSKU,
FAM20B, SAMD10, RAB15, RAP2C, DENND2C, PER2, MAPK14, UCP2, MTMR14, RASD2, CCL4L1, CCDC171, GIGYF1, ADAMTSL2, SMARCD1, FSCN1, GPR155, MROH8, SP1, GAL3ST3, ARHGAP26, MYO18A, HIC2, TTC9C, CSRNP2,
BSND, RBP4, MRPL45, TRPM6, FLAD1, KIAA1549L, HOXC12, ADAM19, DYRK2, PELI3, CCDC85C, ACSL6, DUSP8, DCHS1, PCDH10, SEMA4A, ANKRD65, ARPC4-TTLL3, TEDC2, LAMTOR4, ATP6V0A2, GRIK3, SSH3, PLPPR2, MCC,
NPTX1, HSPBAP1, KIAA1614, RCN3, SEMA4G, DVL3, UBN2, RARG, PIK3IP1, YOD1, SBK1, ZXDA, HIC1, MMS19, DCBLD2, SERPINH1, KHNYN, ADCY9, GRINA, RPL36, KCNK6, IQGAP1, LRFN2, COL26A1, MRC2,
PIGS, DAZAP1, SLC26A10P, BRD1, VPS28, FANCE, SMYD5, SLC4A1, RAB5B, CDC14A, FSAF1, PER1, PIM2, PLXDC2, RNF150, TSHZ1, SRRM3, NREP, KIF21B, GPR61, SMAD5, SPATS2L, CD164L2, SLC19A2, LRRC58,
IL1A, RMI2, BCL2L12, SLC12A6, PEA15, C12orf43, RRP12, TYRO3, MDGA1, NEK6, DHX33, COMTD1, CCDC117, MEOX1, H2AX, CXCR5, ABHD2, ETS1, PLEKHO2, OGT, WIZ, AL590822.1, UCK2, ENTPD6, ZER1,
CNOT6, GPAT3, DCLK3, PACS1, MMP16, TOMM40, LYVE1, XYLT1, ZDHHC14, SCRT2, MAPKBP1, OCIAD2, HTRA3, TOGARAM2, SEMA4B, HRH1, MGAT4A, RAP2A, OTUD5, GARRE1, AP1M2, ATP1B2, AREL1, FADS6, RHBDL1,
TMEM178B, PTGER4, DCAF16, USP2, MED16, RIMS2, HAP1, CSF1R, B4GAT1, PARL, MATR3, MED22

Predicted targets whose best site is 8mer (326):
AARS2, ABCB9, AC005003.1, ACACB, ACSBG1, ADAM12, ADAMTS14, ADM, AGFG2, AGO3, AGPS, AMOTL2, ANGPT4, ANKRD52, AP2B1, APBA1, APPL2, AQR, ARHGAP31, ARHGEF5, ARID5B, ARK2C, ARSA, ASXL2, ATAD2B,
ATG4A, ATXN7L3, AVL9, B3GALT5, BACE1, BBC3, BCKDK, BCL2L11, BCL2L2, BEST4, BHLHE22, BMP8B, BNIP3L, BSN, C17orf100, C6orf47, C8orf58, CACHD1, CACNA1E, CCDC134, CCDC180, CCN4, CCNI2, CCT3, CDH7,
CDKN1B, CDV3, CDX2, CHD5, CHIC1, CHMP7, CITED4, CLMP, CLSPN, CLTCL1, CMTM4, CNN2, COL23A1, CREBL2, CRTC1, CYB561D1, DAGLA, DALRD3, DBNL, DENND10, DHX30, DIAPH1, DIO3, DLC1, DLGAP4,
DMRTA2, DNAJB12, DNAL4, DND1, DUSP16, EBF2, EDA, EDA2R, EDAR, ELF3, ELL, ELP5, ENSG00000267952, EPB41L1, ETNK1, EXOC5, EXOG, FAM149B1, FAM168B, FAM78B, FASLG, FBXO24, FBXW4, FERMT1, FGF11,
FGFBP3, FNDC5, FST, FZD5, GAB2, GABRA4, GAS7, GBA1, GBA2, GBX2, GDF11, GFPT1, GGA1, GMPPB, GNE, GPC4, GRIP1, GSK3B, GTPBP1, HAS3, HAUS5, HEG1, HNF1B, HNRNPA1, HRK,
IFFO2, IFNG, IGFBP5, IGFN1, IL21R, IL2RB, INAVA, ISM2, KCNB1, KCNIP1, KCNJ2, KCNK2, KCTD21, KCTD3, KDM5A, KLF8, KLHL1, KLHL3, KMT5C, LAMC1, LIG3, LIMD1, LIMD2, LIMK2, LIPT2,
LMBR1L, LMNB2, LOX, LPP, LSM10, MAGI1, MAPK7, MARCKSL1, MARK4, MBD6, MBNL3, MBOAT1, MBTPS2, MCTP2, MDN1, MIDN, MIX23, MLEC, MMAB, MMP14, MNT, MOB3C, MOCS1, MRPL34, MRPL4,
MTHFR, MXI1, MYPN, NAIF1, NAV2, NCBP3, NCKAP5L, NDRG4, NDST1, NDUFA7, NDUFAF4, NEFM, NEMP2, NFASC, NFXL1, NHERF1, NIPSNAP1, NKAP, NLN, NOVA2, NRP1, NRP2, NSD2, NUDT3, PAK4,
PCBP2, PDGFRA, PDGFRB, PHB2, PHC1, PHF7, PIANP, PIAS2, PIGG, PIK3R3, PIM1, PLCL2, PML, PNPO, POMGNT1, POPDC1, PPIL6, PRKCA, PRKCH, PROX2, PSD4, PSKH1, PTPRD, PTPRF, PURA,
PXK, RAB11FIP1, RAB37, RAB3IL1, RAB4B, RAD54L2, RALY, RANBP10, RAP1A, RAP1B, RBBP4, RC3H1, REEP2, RNF138, RNF2, RRP8, RUBCN, S1PR1, SBF2, SCAMP5, SCML1, SCML2, SECISBP2, SELENON, SEM1,
SH2D4A, SH3PXD2A, SHISAL1, SHROOM2, SIAH3, SIRPA, SLC16A2, SLC23A3, SLC35E1, SLC5A6, SLC68A1, SLC7A6OS, SMG6, SNCAIP, SNN, SNTB1, SNX1, SNX13, SOST, SPECC1, SRRD, SSR1, SSTR1, ST3GAL1, STC2,
STX17, STX6, SVIP, SZT2, TAOK1, TBC1D22B, TBC1D30, TENM1, TMED8, TMEM115, TMEM121B, TMEM151B, TMEM161B, TMEM165, TMEM216, TMEM50B, TMEM9, TMEM92, TNFRSF19, TNFSF8, TOP1, TP53INP1, TRIM55, TSPAN14, TSPAN33,
TTC17, TYSND1, UCK1, UGCG, UQCC1, USF3, UTP25, VASH1, VCPIP1, VSTM4, VXN, WDTC1, WNK2, WNT4, WNT8B, WSCD1, ZBTB20, ZC3H8, ZCCHC24, ZMAT3, ZNF217, ZNF395, ZNF532, ZNF572, ZNF654,
ZNF697
